Organism: Sus scrofa
Source: Gene Ontology annotations
Aspect: cellular component
Evidence codes: IBA biological aspect of ancestor; IEA electronic annotation

Genes annotated directly (3):
- DBH (dopamine beta-hydroxylase): is active in, IBA | located in, IEA
- ICA1 (islet cell autoantigen 1): is active in, IBA | located in, IEA
- SLC30A8 (solute carrier family 30 member 8): is active in, IEA | located in, IEA

Genes annotated directly: located in, IEA (9):
TMEM184A CA4 RAB26 SYCN SLC30A5 VAMP7 VAMP8 TCIRG1 TMED10

Genes annotated directly: is active in, IBA (6):
- ITPR3 (inositol 1,4,5-trisphosphate receptor type 3)
- ITPR1 (inositol 1,4,5-trisphosphate receptor type 1)
- MOXD2 (monooxygenase DBH like 2)
- SCG3 (secretogranin III)
- MOXD1 (monooxygenase DBH like 1)
- ICA1L (islet cell autoantigen 1 like)

Further genes annotated to more specific terms (50):
- ABCA12 (ATP binding cassette subfamily A member 12)
- ABCA3 (ATP binding cassette subfamily A member 3)
- ACRBP (acrosin binding protein)
- ADAM8 (ADAM metallopeptidase domain 8)
- ANXA11 (annexin A11)
- ANXA4 (annexin A4)
- ANXA6 (annexin A6)
- ANXA7 (annexin A7)
- ANXA8 (annexin A8)
- ATP8B3 (ATPase phospholipid transporting 8B3)
- AZU1 (azurocidin 1)
- CAV2 (caveolin 2)
- CCDC136 (coiled-coil domain containing 136)
- CD46 (CD46 molecule)
- CYB561 (cytochrome b561)
- DMBT1 (deleted in malignant brain tumors 1)
- DNAJC5 (DnaJ heat shock protein family (Hsp40) member C5)
- F1SP87
- FLOT2 (flotillin 2)
- HYAL3 (hyaluronidase 3)
- IZUMO3 (IZUMO family member 3)
- LAMP2 (lysosomal associated membrane protein 2)
- MFGE8 (milk fat globule EGF and factor V/VIII domain containing)
- PCSK4 (proprotein convertase subtilisin/kexin type 4)
- PLA1A (phospholipase A1 member A)
- PNLIPRP2 (pancreatic lipase related protein 2)
- SCAMP1
- SELP (selectin P)
- SERPINA5 (serpin family A member 5)
- SLC11A1 (solute carrier family 11 member 1)
- SLC17A9 (solute carrier family 17 member 9)
- SLC2A3 (solute carrier family 2 member 3)
- SLC30A2 (solute carrier family 30 member 2)
- SNCA (synuclein alpha)
- SPACA1 (sperm acrosome associated 1)
- SPACA3 (sperm acrosome associated 3)
- SPARC (secreted protein acidic and cysteine rich)
- SRI (sorcin)
- STXBP2 (syntaxin binding protein 2)
- SYT1 (synaptotagmin 1)
- SYT2 (synaptotagmin 2)
- SYT5 (synaptotagmin 5)
- TEKT3 (tektin 3)
- TMEM190 (transmembrane protein 190)
- TMEM63B (transmembrane protein 63B)
- TMEM95 (transmembrane protein 95)
- TRIP11 (thyroid hormone receptor interactor 11)
- USP8 (ubiquitin specific peptidase 8)
- VPS13C (vacuolar protein sorting 13 homolog C)
- ZPBP (zona pellucida binding protein)

GO term: secretory granule membrane
The lipid bilayer surrounding a secretory granule.
Identifier: GO:0030667
Parent terms: is a cytoplasmic vesicle membrane; is a bounding membrane of organelle; part of secretory granule
Child terms with annotated genes: acrosomal membrane (22); platelet dense granule membrane (2); platelet alpha granule membrane (3); dense core granule membrane (3); azurophil granule membrane (3); chromaffin granule membrane (12); zymogen granule membrane (9); tertiary granule membrane (1); lamellar body membrane (3)
